GO term: negative regulation of NK T cell activation
Species: Macaca mulatta
Database: Gene Ontology annotations
Description: Any process that stops, prevents, or reduces the frequency, rate or extent of natural killer T cell activation.
Identifier: GO:0051134
Synonyms: down regulation of NK T cell activation; down-regulation of NK T cell activation; downregulation of NK T cell activation; negative regulation of natural killer T cell activation; negative regulation of natural T cell activation; negative regulation of NK T lymphocyte activation
Parent terms: is a negative regulation of alpha-beta T cell activation; is a regulation of NK T cell activation
Regulates: negatively regulates NK T cell activation
Child terms with annotated genes: negative regulation of NK T cell proliferation (1)
Aspect: biological process
Evidence codes: IEA electronic annotation

Genes annotated directly (2):
- CD300A (CD300a molecule): involved in, IEA
- LGALS3 (galectin 3): involved in, IEA

Further genes annotated to more specific terms (1):
- ZBTB7B (zinc finger and BTB domain containing 7B)
